# serine racemase activity (GO:0030378)

Organism: Homo sapiens
Source: miEAA, GO Annotations indirect mature

microRNAs (1):
- hsa-miR-193a-5p
